GO term: mRNA regulatory element binding translation repressor activity
Species: Xenopus tropicalis
Database: Gene Ontology annotations
Description: Antagonizes the ribosome-mediated translation of mRNA into a polypeptide via direct binding (through a selective and non-covalent interaction) to nucleic acid.
Identifier: GO:0000900
Synonyms: translation repressor activity, mRNA regulatory element binding
Parent terms: is a translation repressor activity
Aspect: molecular function
Evidence codes: IBA biological aspect of ancestor; IEA electronic annotation; ISS sequence or structural similarity

Genes annotated directly (2):
- paip2b (poly(A) binding protein interacting protein 2B): enables, IEA
- cpeb3 (cytoplasmic polyadenylation element binding protein 3): enables, ISS

Genes annotated directly: enables, IBA (10):
cpeb1, cpeb2, cpeb4, gigyf2, XB5726464, zfp36, zfp36l1, zfp36l2, zfp36l2l, zfp36l2l.2
